# Subiculum, ventral part, pyramidal layer

Organism: Mus musculus
Source: Enrichr library Allen Brain Atlas
Set type: genes expressed above or below the brain average in a brain structure
Resource: http://www.brain-map.org/

Up-regulated or higher (301):
Grp, A1cf, Aacs, Aasdh, Abca8b, Abhd14b, Adam10, Adcy6, Adgra1, Agbl4, Ager, Ak4, Akap1, Akirin1, Aldh18a1, Ammecr1l, Ankra2, Anxa7, Aph1a, Arhgap26, Arid4b, Arsa, Ash1l, Atg10, Bmal2,
Bmp4, C1ORF116, C3ORF14, C4ORF33, C6ORF141, Cables1, Camk1g, Ccdc39, Cd68, Cdh20, Cdrt4, Cebpa, Cep55, Chchd6, Chek1, Chmp1a, Chrd, Chrna5, Chst8, Ckap2, Cldn9, Clec1b, Cmbl, Cnih3, Cnnm3,
Cobll1, Colgalt1, Coq4, Cpsf4, Cpsf6, Cpt1c, Crim1, Crnkl1, Ctdp1, Ctnnd2, Ctsg, Cyb5r1, Cyp8b1, Dab2ip, Dars1, Dbt, Dcn, Ddx25, Ddx54, Dio3, Dnaja1, Dr1, Dsc3, Dscaml1, Edar,
Eed, Efna1, Efna3, Eif2ak3, Eif2b4, Entpd1, Entrep2, Erap1, Ern2, Extl1, Fam120c, Fam149b, Fancg, Fbf1, Fbln2, Fbxl6, Fem1a, Fetub, Fibcd1, Flad1, Fn1, Fosl2, Foxn2, Fras1, Ftsj3,
Gdf5, Gimap8, Glis1, Glt8d1, Gmip, Gmpr2, Gosr1, Gpd2, Gpkow, Gpn1, Gpr161, Gpr176, Gpr21, Gpsm3, Grin2d, Hand1, Haus8, Hemk2, Hic1, Hinfp, Hnrnpul2, Hsh2d, Igsf21, Irx6, Elk3,
Kctd6, Kif23, Kpna3, L2hgdh, L3mbtl3, Lag3, Larp1, Lhfpl1, Lhx2, Lima1, Llgl2, Lman2l, Lmo7, Lpcat3, Lrrc32, Lrwd1, Ltn1, Lxn, Lyar, Lysmd4, Maco1, Macrod2, Mamstr, Mapk14, Mapk7,
Mcm7, Mdc1, Mdfic, Mdga2, Mdp1, Med12, Med24, Megf8, Mindy4, Mkln1, Mmadhc, Mmp16, Mpdu1, Mrpl37, Mrps31, Myadm, Myct1, Myo9b, Ncbp1, Ndst3, Ngf, Nkain2, Nmd3, Notum, Nppc,
Npr3, Nrp1, Nudcd3, Nudt14, Ocrl, OR13C8, Orc2, Os9, Osbpl6, P4ha2, Papola, Parm1, Parp14, Pcf11, Pcsk5, Pde11a, Pde9a, Pik3ap1, Pim2, Plscr3, Ccn3, Podnl1, Pole4, Polr3h, Pou2af3,
Ppp1r15b, Ppp4r3b, Prdm10, Prelid3b, Prg2, Prpf38a, Prpf39, Ptcra, Ptges3l, Pth2r, Ptpdc1, Ptprg, Ptrh2, Ptx3, Rab26, Rai14, Rchy1, Rcvrn, Rftn1, Rgs3, Riok3, Ripor2, Ros1, Rph3al, Rspo2,
Rspo3, Rxfp1, Rxrb, Saa1, Samd4b, Samd7, Sec16a, Setd4, Sh3rf1, Siglecg, Slc10a7, Slc2a10, Slc35h1, Slc4a10, Slc4a7, Slc8a1, Slc9a2, Slc9a4, Snrnp27, Snx25, Snx5, Socs2, Srp14, Ssbp2, St3gal1,
St6galnac3, Stom, Tarm1, Tbc1d19, Tbc1d7, Tbcd, Tceal5, Tek, Tex10, Tfdp1, Tfpt, Thra, Tle3, Tle4, Tmem150c, Tmem247, Tnfaip8l3, Tnnt3, Traip, Trarg1, Trim24, Trpc4, Trpc5, Trpv6, Tspan13,
Txndc15, Ubiad1, Ubxn2b, Uimc1, Uncx, Usp10, Usp24, Ust, Vkorc1l1, Washc3, Wdsub1, Wrap53, Xrcc6, Ykt6, Yme1l1, Zbtb33, Zc3h14, Zdhhc6, Zfp560, Zfp593, Zfp706, Zhx3, ZNF226, ZNF280B, ZNF648,
Zxdc

Down-regulated or lower (300):
Isl1, Inpp5a, Dok7, Tlr3, Itgal, Hhatl, Gfral, Or10v1, C16ORF52, Spag4, Tlr2, Psmg2, Lingo4, Ctrl, Pld5, Akna, Itpkb, Zdhhc22, Slc23a3, C6ORF118, Cdkn3, Hmgcll1, Lpar6, Scn10a, Nova1,
Tubb1, Sigirr, Slc6a19, Asf1a, Odad4, Prpsap2, Shox2, TSSK1B, Zp3, Mab21l1, Ttk, Fcgr2b, Otop3, Itgav, Srebf1, Phactr4, Nfe2l2, Hacl1, Mrps11, Or2ag1, Mill2, Glra1, Trim31, Itga3, Enpep,
Mavs, Cryba2, F11, Padi2, Itgb1, Lrrc10b, Zfhx3, Gabrg1, Timp1, Kcnj10, Klk6, Slc30a10, Pknox1, Scn4b, Ttf2, Meox2, Dck, Glra4, Vat1, Adamdec1, Ubxn2a, Anxa5, Cyb5d1, Relb, Ltc4s,
Sdsl, Dcst1, Taok2, Col11a1, Arrdc5, Nodal, Actr5, Stk36, Scrt2, Ninj2, Lrig1, Pank2, Slc8a3, Enpp4, Rnf152, Cdr2, Bmx, Iqcf1, Endog, Fpr2, Lss, Pate2, Poc1b, Gk2, Spast,
Slc25a25, Zfp521, Uts2, Plin3, Ppp4r1, Clec14a, Adamts10, Bpnt2, Fermt3, Gip, Mapk12, Slc25a34, Aicda, Cfh, Tjp3, Arl9, Cyth4, Ttpa, Chrna3, Tmc7, Pappa2, Klrg2, Dnmt3b, Timm8a1, Frs3,
Plod1, LOC101929327, Immp2l, Fam163a, Itgax, Acbd3, Lamp2, Cebpg, Gpr139, Pcyt1a, Chrne, Zswim5, Ppp1r3f, Foxj1, P2rx6, Gpx1, Liph, Ric8b, Tmem47, C2ORF88, C3ORF20, Fxyd4, Rspo1, ZNF205, Pappa,
Sufu, Ebf3, Nanos3, Krtdap, Gli1, Cst8, Agtrap, Cldn12, Armc5, Scgb3a1, Sox13, Bean1, Kcnh2, Zfp276, Acadm, Lrp2bp, Kcne5, Msi1, Gkap1, STRA13, Steap2, Scg2, Mrgprg, Mxra8, Or1m1,
Crygn, C11ORF52, Postn, Klhl25, Lipf, Usp42, Ush2a, Or52h1, Plaat1, Ppy, Golph3l, ZNF251, Dock11, Arhgef15, Vwa5b2, Edil3, Sv2c, C11ORF94, Cyp27a1, Sack1e, Or13g1, Derl3, Scrn2, Atad5, Cyp24a1,
C20ORF141, Ctnnal1, OR3A3, Fam184a, Vwf, Haus1, Gemin6, Cavin4, Kif17, Aass, Cdk5, Zfhx4, Fgf18, Rbm27, Gtpbp10, Ddc, Ppm1n, Gpha2, Gimap1-gimap5, Anxa1, Slc7a10, Cyp11a1, Hcn3, Mpzl3, Arhgef40,
Hbp1, Slc4a9, Sparc, Angpt4, Tmx3, Casq2, Dhrs13, Fam3b, Lrtm2, Pdp2, Zbtb5, Gnb3, Ms4a8a, Arhgap36, Dscc1, Erich6b, SLCO1B3, Col15a1, Helq, Lmod2, FAM127A, Glb1l, Plp2, Pcsk6, Aldh1a2,
Zic5, Acyp2, Tigd4, Tchp, Ncoa4, Nog, CYP2C9, C15ORF26, Foxi3, Dnajc5b, Ankfn1, Ddx52, Wdfy4, Lrrc20, Tnip3, Kirrel2, Styxl2, Grid2ip, Phex, Fastkd3, Spint4, ZNF726, Tbx2, Kyat1, Slc1a7,
Krt36, REG1B, Sema7a, Pcolce2, Pcdhb2, Pdyn, Lrrc10, Fgf23, TAS2R16, Golgb1, Pip5kl1, Musk, Chrna9, Tmco1, Chd7, Hjv, Atoh1, Cd14, Fbxw10, Dlec1, Abhd4, Ltbp3, Hapln2, C14ORF119, Rinl
